Set: Ethanol effects on histone modifications
Species: Homo sapiens
Database: Harmonizome dataset WikiPathways Pathways 2024
Link: https://www.wikipathways.org/pathways/WP3996.html
Set type: pathway
Association: protein-pathway associations from curated pathways
Measurement: association by literature curation

Genes (31):
- HDAC9 (histone deacetylase 9)
- ALDH1A2 (aldehyde dehydrogenase 1 family member A2)
- ACSS2 (acyl-CoA synthetase short chain family member 2)
- ADH1A (alcohol dehydrogenase 1A (class I), alpha polypeptide)
- TYMS (thymidylate synthetase)
- ALDH1A3 (aldehyde dehydrogenase 1 family member A3)
- HDAC8 (histone deacetylase 8)
- KAT2B (lysine acetyltransferase 2B)
- HDAC1 (histone deacetylase 1)
- HDAC5 (histone deacetylase 5)
- EHMT2 (euchromatic histone lysine methyltransferase 2)
- ALDH1A1 (aldehyde dehydrogenase 1 family member A1)
- DHFR (dihydrofolate reductase)
- ELP3 (elongator acetyltransferase complex subunit 3)
- HDAC4 (histone deacetylase 4)
- HDAC7 (histone deacetylase 7)
- HDAC3 (histone deacetylase 3)
- ATF2 (activating transcription factor 2)
- AHCY (adenosylhomocysteinase)
- MAT1A (methionine adenosyltransferase 1A)
- CYP2E1 (cytochrome P450 family 2 subfamily E member 1)
- MTR (5-methyltetrahydrofolate-homocysteine methyltransferase)
- HDAC10 (histone deacetylase 10)
- ADH1B (alcohol dehydrogenase 1B (class I), beta polypeptide)
- ADH1C (alcohol dehydrogenase 1C (class I), gamma polypeptide)
- MTHFR (methylenetetrahydrofolate reductase)
- SLC19A1 (solute carrier family 19 member 1)
- ALDH2 (aldehyde dehydrogenase 2 family member)
- HAT1 (histone acetyltransferase 1)
- HDAC6 (histone deacetylase 6)
- HDAC2 (histone deacetylase 2)
